Relations of Homo sapiens RAB29 in curated interaction databases, through Pathway Commons

RAB29 interacts with AGK (BioGRID) [PMID 33961781]; AKAP1 (BioGRID) [PMID 34079125]; ALPI (BioGRID) [PMID 33961781]; APLNR (BioGRID) [PMID 33961781]; APOD (BioGRID) [PMID 33961781]; AQP3 (BioGRID) [PMID 33961781]; ARL8B (IntAct/BioGRID) [PMID 28514442]; ATG9A (BioGRID) [PMID 34369648]; ATP7A (IntAct/BioGRID) [PMID 28514442, 33961781]; B3GALT4 (BioGRID) [PMID 33961781]; BAG5 (BioGRID) [PMID 24510904]; BEND7 (IntAct/BioGRID) [PMID 25416956]; CACNG7 (BioGRID) [PMID 33961781]; CD79A (BioGRID) [PMID 33961781]; CFTR (IntAct) [PMID 36012204]; CHM (IntAct/BioGRID) [PMID 28514442, 33961781]; CHML (IntAct/BioGRID) [PMID 28514442, 33961781]; CLDN10 (BioGRID) [PMID 33961781]; CLEC4E (BioGRID) [PMID 33961781]; CNOT6L (IntAct/BioGRID) [PMID 28514442]; CNP (BioGRID) [PMID 35271311]; CNPY3 (BioGRID) [PMID 36966971]; CRYAA (BioGRID) [PMID 24453475]; CSTPP1 (IntAct/BioGRID) [PMID 25416956, 31515488]; DNAJC25 (BioGRID) [PMID 33957083].
RAB29 interacts with FFAR1 (BioGRID) [PMID 33961781]; FKBP8 (BioGRID) [PMID 32877691]; FLCN (BioGRID) [PMID 28656962]; FPR1 (BioGRID) [PMID 33961781]; FPR2 (BioGRID) [PMID 33961781]; GAK (IntAct/BioGRID) [PMID 24510904]; GJD3 (BioGRID) [PMID 34079125]; GOLGA2 (BioGRID) [PMID 24510904]; GP5 (BioGRID) [PMID 33961781]; GPBAR1 (BioGRID) [PMID 33961781]; GPR182 (BioGRID) [PMID 33961781]; GPR35 (BioGRID) [PMID 33961781]; GPR45 (BioGRID) [PMID 33961781]; GPR55 (BioGRID) [PMID 33961781]; GPR84 (BioGRID) [PMID 33961781]; HLA-B (BioGRID) [PMID 33961781]; HLA-DMB (BioGRID) [PMID 33961781]; HLA-DRB1 (BioGRID) [PMID 33961781]; HSPA4 (BioGRID) [PMID 24510904]; HSPA8 (IntAct) [PMID 24510904]; ICAM2 (BioGRID) [PMID 33961781]; ITLN1 (BioGRID) [PMID 33961781]; ITPR1 (IntAct/BioGRID) [PMID 28514442, 33961781]; ITPR2 (IntAct/BioGRID) [PMID 28514442, 33961781]; ITPR3 (IntAct/BioGRID) [PMID 28514442, 33961781].
RAB29 interacts with KCNE4 (BioGRID) [PMID 33961781]; KLRB1 (BioGRID) [PMID 33961781]; LDOC1 (IntAct/BioGRID) [PMID 25416956, 31515488, 32296183]; LRRC25 (BioGRID) [PMID 33961781]; LRRC59 (BioGRID) [PMID 34079125]; LRRK1 (BioGRID) [PMID 29513927]; LRRK2 (IntAct/BioGRID) [PMID 24510904, 31552791, 35266954]; LSM7 (BIND/IntAct/BioGRID/HPRD) [PMID 15231747]; LY86 (BioGRID) [PMID 33961781]; MFSD4A (BioGRID) [PMID 33961781]; MTCH2 (BioGRID) [PMID 32877691]; MYC (IntAct/BioGRID) [PMID 34591642, 36424410]; OTULINL (BioGRID) [PMID 31056421]; PGRMC1 (BioGRID) [PMID 35271311]; PGRMC2 (BioGRID) [PMID 35271311]; PLA1A (BioGRID) [PMID 33961781]; PPM1H (IntAct) [PMID 31663853]; PRMT6 (BioGRID) [PMID 33961781]; PTPRO (BioGRID) [PMID 27432908]; PXMP2 (BioGRID) [PMID 34079125]; RAB38 (IntAct) [PMID 31552791]; RAB7A (BioGRID) [PMID 34432599]; RABGGTA (IntAct/BioGRID) [PMID 28514442, 33961781]; REL (IntAct/BioGRID) [PMID 32296183]; RHOT2 (BioGRID) [PMID 32877691].
RAB29 interacts with SEC61B (BioGRID) [PMID 34079125, 35271311]; SFTPA2 (BioGRID) [PMID 33961781]; SLC15A1 (BioGRID) [PMID 33961781]; SLC1A1 (BioGRID) [PMID 33961781]; SLC25A22 (BioGRID) [PMID 33961781]; SLC2A1 (BioGRID) [PMID 33961781]; SLC2A4 (BioGRID) [PMID 33961781]; SMCR8 (IntAct) [PMID 27103069]; ST7 (BioGRID) [PMID 29395067]; STRIP1 (IntAct/BioGRID) [PMID 28514442]; TGOLN2 (BioGRID) [PMID 24510904]; TMED10 (BioGRID) [PMID 35271311]; TMEM9 (BioGRID) [PMID 33961781]; TRIM27 (IntAct/BioGRID) [PMID 25416956, 32296183]; TRIM32 (IntAct/BioGRID) [PMID 32296183]; VSIG4 (BioGRID) [PMID 33961781].